# liver inflammatory pseudotumor

Organism: Homo sapiens
Source: Harmonizome dataset DISEASES Text-mining Gene-Disease Association Evidence Scores
Set type: disease
Association: gene-disease associations from automated text-mining of biomedical literature
Measurement: association by text-mining

Genes (11):
UST AFP PTPRC ALK ALPG ALPP ALPL CRP GGT1 F8 CD34
